Organism: Canis lupus familiaris
Source: Gene Ontology annotations
Aspect: biological process
Evidence codes: IBA biological aspect of ancestor; IEA electronic annotation

Genes annotated directly (1):
- WDFY4 (WDFY family member 4): involved in, IBA; IEA

Genes annotated directly: involved in, IEA (18):
- A0A8I3RZ11
- LOC119876868 (DLA class I histocompatibility antigen, A9/A9 alpha chain-like)
- P18466
- HLA-DRA
- HLA-DMA
- A0A8I3P4A1
- DLA-12 (MHC class I DLA-12)
- RAB32 (RAB32, member RAS oncogene family)
- DLA-DRB1 (MHC class II DLA DRB1 beta chain)
- RAB10 (RAB10, member RAS oncogene family)
- HLA-DOA
- DLA88 (MHC class I DLA-88)
- CD74 (CD74 molecule)
- DLA-DQA1 (major histocompatibility complex, class II, DQ alpha 1)
- RAB35 (RAB35, member RAS oncogene family)
- HLA-DMB
- RAB27A (RAB27A, member RAS oncogene family)
- RAB6A (RAB6A, member RAS oncogene family)

Further genes annotated to more specific terms (35):
DLA-79, CTSE, LOC100683099, FCER1G, TAPBP, A0A8I3PTF6, A0A8I3QZI7, CTSV, A0A8I3Q620, LGMN, A0A8I3P6S7, AP3B1, AZGP1, MFSD6, TAPBPL, FCER2, A0A8I3S4T9, CTSS, CD1D, B2M, A0A8I3PB96, IFI30, PIKFYVE, CD1B, CALR,
A0A8I3NRG2, A0A8I3P952, HLA-DQB2, CD1A8, IL10, PDIA3, ERAP1, A0A8I3QCF9, TAP2, ARL8B

GO term: antigen processing and presentation
The process in which an antigen-presenting cell expresses antigen (peptide or lipid) on its cell surface in association with an MHC protein complex.
Identifier: GO:0019882
Synonyms: antigen presentation; antigen processing
Parent terms: is a immune system process
Child terms with annotated genes: B cell antigen processing and presentation (1); antigen processing and presentation via MHC class Ib (16); antigen processing and presentation of peptide or polysaccharide antigen via MHC class II (22); antigen processing and presentation following phagocytosis (1); antigen processing and presentation of endogenous antigen (17); antigen processing and presentation of exogenous antigen (25); antigen processing and presentation of peptide antigen (41)
